Kinase: TYK2 (tyrosine kinase 2)
Organism: Homo sapiens
Source: PTMsigDB
Category: kinase substrate sites from in vitro kinase-to-phosphosite screens

Substrates and sites (10):
- ARFGAP3 (ARF GTPase activating protein 3): Y388
- CTH (cystathionine gamma-lyase): Y60
- LGALS1 (galectin 1): Y105
- OTUD4 (OTU deubiquitinase 4): Y373
- PSMC1 (proteasome 26S subunit, ATPase 1): Y439
- RBM3 (RNA binding motif protein 3): Y127
- SHC1 (SHC adaptor protein 1): S212
- SRRM2 (serine/arginine repetitive matrix 2): Y2693
- TYK2 (tyrosine kinase 2): Y1054
- ZC3HAV1 (zinc finger CCCH-type containing, antiviral 1): Y299
